Phloem
Homo sapiens, Enrichr library Jensen TISSUES

Set type: genes or proteins expressed in a tissue or cell type
Resource: http://tissues.jensenlab.org/

Genes (20):
- ASL (argininosuccinate lyase)
- ASNS (asparagine synthetase (glutamine-hydrolyzing))
- ATP8A1 (ATPase phospholipid transporting 8A1)
- CDK5R1 (cyclin dependent kinase 5 regulatory subunit 1)
- EPGN (epithelial mitogen)
- GPR152 (G protein-coupled receptor 152)
- LRTOMT (leucine rich transmembrane and O-methyltransferase domain containing)
- NIF3L1 (NGG1 interacting factor 3 like 1)
- OCA2 (OCA2 melanosomal transmembrane protein)
- PIGP (phosphatidylinositol glycan anchor biosynthesis class P)
- POLR3GL (RNA polymerase III subunit GL)
- PSMD13 (proteasome 26S subunit, non-ATPase 13)
- SKAP2 (src kinase associated phosphoprotein 2)
- SLC10A3 (solute carrier family 10 member 3)
- SLC13A4 (solute carrier family 13 member 4)
- TAF9B (TATA-box binding protein associated factor 9b)
- TRIM25 (tripartite motif containing 25)
- UGDH (UDP-glucose 6-dehydrogenase)
- UXS1 (UDP-glucuronate decarboxylase 1)
- WDR53 (WD repeat domain 53)
